Disease: mitral valve disease
Species: Danio rerio
Database: Alliance of Genome Resources disease annotations
Identifier: DOID:61
Synonyms: chronic rheumatic mitral valve; disease of mitral valve; Mitral RH valve dis.; rheumatic disease of mitral valve; Rheumatic mitral insufficiency; rheumatic mitral valve changes
Parent terms: is a heart valve disease
Child terms with annotated genes: mitral valve insufficiency (1); mitral valve stenosis (1); mitral valve prolapse (21)
Evidence codes: IEA electronic annotation

Associated genes (3):
- ace (angiotensin I converting enzyme (peptidyl-dipeptidase A) 1): implicated via orthology, IEA based on ACE (Hsa)
- ift88 (intraflagellar transport 88 homolog): implicated via orthology, IEA based on Ift88 (Mmu)
- mthfr (methylenetetrahydrofolate reductase (NAD(P)H)): implicated via orthology, IEA based on MTHFR (Hsa)

Further genes annotated to more specific terms (22):
mhc1zba, agt, dzip1, dchs1a, mhc1zca, map3k7, mhc1zja, tshr, mhc1zea, flna, plaub, desmb, il10, mhc1zda, mhc1uma, plaua, fbn1, sh3pxd2b, desma, mhc1zfa, mhc1uba, dchs1b
